# PD228530

Organism: Homo sapiens
Source: Probes & Drugs

Targets (8):
- FTL (ferritin light chain): biochemical pActivity 4.92
- MAPT (microtubule associated protein tau): biochemical pActivity 4.92
- NPC1 (NPC intracellular cholesterol transporter 1): biochemical pActivity 5.95
- POLB (DNA polymerase beta): biochemical pActivity 4.45
- RAB9A (RAB9A, member RAS oncogene family): biochemical pActivity 6.4
- SMN1 (survival of motor neuron 1, telomeric): biochemical pActivity 5.55
- TGR: biochemical pActivity 4.35
- TP53 (tumor protein p53): biochemical pActivity 4.75
